GO term: transferrin receptor binding
Species: Bos taurus
Database: Gene Ontology annotations
Description: Binding to a transferrin receptor.
Identifier: GO:1990459
Parent terms: is a signaling receptor binding
Aspect: molecular function
Evidence codes: IEA electronic annotation

Genes annotated directly (2):
- SNX1 (sorting nexin 1): enables, IEA
- SNX2 (sorting nexin 2): enables, IEA
